Organism: Saccharomyces cerevisiae S288C
Source: Saccharomyces Genome Database phenotype annotations

Genes whose perturbation gives this phenotype (1):
- CLN3 (cyclin CLN3): activation, classical genetics, short pause in division followed by rapid recovery PMID:2907481; activation, classical genetics, alpha-factor (10-7 M), transient arrest followed by low rate of growth at concentrations that arrest wild-type cells PMID:3062366

Phenotype: pheromone-induced cell cycle arrest: abnormal
Arrest of the cell cycle that occurs in response to the presence of mating pheromones from cells of the opposite mating type.
